Arctonyx collaris: curated Gene Ontology annotations
Source: UniProt-GOA
Evidence codes: ISS sequence or structural similarity

mitochondrial inner membrane (cellular component, GO:0005743)
- MT-CYB (Cytochrome b): located in, ISS
